Organism: Homo sapiens
Source: Gene Ontology annotations
Aspect: biological process
Evidence codes: IBA biological aspect of ancestor; IEA electronic annotation; ISS sequence or structural similarity

Genes annotated directly (1):
- AIRE (autoimmune regulator): involved in, ISS; IBA; IEA

GO term: peripheral T cell tolerance induction
Tolerance induction of T cells in the periphery, in this case, any location in the body other than the thymus.
Identifier: GO:0002458
Synonyms: peripheral T lymphocyte tolerance induction; peripheral T-cell tolerance induction; peripheral T-lymphocyte tolerance induction
Parent terms: is a T cell mediated immunity; is a peripheral tolerance induction; is a T cell tolerance induction
